microRNA set: negative regulation of cell growth involved in cardiac muscle cell development (GO:0061052)
Species: Homo sapiens
Database: miEAA, GO Annotations mature

microRNAs (2):
hsa-miR-199b-5p hsa-miR-199a-5p
